Organism: Drosophila melanogaster
Source: FlyEnrichr library GO Biological Process GeneRIF Predicted zscore
Set type: genes predicted for the term from their co-expression with genes already linked to it

Genes (105):
- ihog (interference hedgehog)
- Delta (delta)
- emc (extra macrochaetae)
- drl (derailed)
- rn (rotund)
- fng (fringe)
- jing (jing)
- Sema2b (Semaphorin 2b)
- shg (shotgun)
- sdk (sidekick)
- Fas3 (Fasciclin 3)
- so (sine oculis)
- ab (abrupt)
- beta-Spec (beta Spectrin)
- Dad (Daughters against dpp)
- 18w (18 wheeler)
- bowl (brother of odd with entrails limited)
- Gli (Gliotactin)
- Wnt5 (Wnt oncogene analog 5)
- en (engrailed)
- klar (klarsicht)
- chn (charlatan)
- nkd (naked cuticle)
- rols (rolling pebbles)
- Dll (Distal-less)
- pyd (polychaetoid)
- Dys (Dystrophin)
- ec (echinus)
- CtBP (C-terminal Binding Protein)
- sinu (sinuous)
- Nrx-IV (Neurexin IV)
- Tollo (tollo)
- heph (hephaestus)
- Nrg (Neuroglian)
- Tnks (tankyrase)
- kkv (krotzkopf verkehrt)
- Lrrk (Leucine-rich repeat kinase)
- ogre (optic ganglion reduced)
- uif (uninflatable)
- wg (wingless)
- wnd (wallenda)
- dpp (decapentaplegic)
- exd (extradenticle)
- noc (no ocelli)
- Ptp10D (Protein tyrosine phosphatase 10D)
- ewg (erect wing)
- Dlish (Dachs ligand with SH3s)
- zfh2 (Zn finger homeodomain 2)
- dally (division abnormally delayed)
- grn (grain)
- fz (frizzled)
- Cirl (Calcium-independent receptor for alpha-latrotoxin)
- sano (serrano)
- zip (zipper)
- PlexB (Plexin B)
- Eph (Eph receptor tyrosine kinase)
- vari (varicose)
- numb (numb)
- grh (grainy head)
- Inx2 (Innexin 2)
- ck (crinkled)
- Toll-7 (Toll-7)
- robo2 (roundabout 2)
- fj (four-jointed)
- hh (hedgehog)
- aPKC (atypical protein kinase C)
- PlexA (Plexin A)
- DCP2 (Decapping protein 2)
- TBPH (TAR DNA-binding protein-43 homolog)
- Cad99C (Cadherin 99C)
- hth (homothorax)
- Pcf11 (Pcf11 cleavage and polyadenylation factor subunit)
- B-H1 (BarH1)
- tkv (thickveins)
- N (Notch)
- salm (spalt major)
- Ephrin (ephrin)
- gukh (GUK-holder)
- psq (pipsqueak)
- ths (thisbe)
- ci (cubitus interruptus)
- pk (prickle)
- Egfr (Epidermal growth factor receptor)
- Psi (P-element somatic inhibitor)
- fra (frazzled)
- stan (starry night)
- trn (tartan)
- ed (echinoid)
- fw (furrowed)
- kug (kugelei)
- sas (stranded at second)
- Cad96Ca (Cadherin 96Ca)
- ara (araucan)
- crb (crumbs)
- fz2 (frizzled 2)
- Ser (Serrate)
- ft (fat)
- hbs (hibris)
- mirr (mirror)
- EcR (Ecdysone receptor)
- Inx3 (Innexin 3)
- AGO1 (Argonaute-1)
- esn (espinas)
- dlp (dally-like)
- br (broad)

Gene list: cell-cell adhesion mediated by cadherin (GO:0044331)
